Organism: Homo sapiens
Source: miEAA, NPInter mature

microRNAs (78):
- hsa-miR-101-3p
- hsa-miR-106a-3p
- hsa-miR-106b-3p
- hsa-miR-1226-3p
- hsa-miR-1229-3p
- hsa-miR-1244
- hsa-miR-1278
- hsa-miR-1305
- hsa-miR-132-3p
- hsa-miR-135a-5p
- hsa-miR-135b-3p
- hsa-miR-141-3p
- hsa-miR-142-3p
- hsa-miR-144-3p
- hsa-miR-15a-3p
- hsa-miR-17-3p
- hsa-miR-181a-2-3p
- hsa-miR-1910-5p
- hsa-miR-199a-3p
- hsa-miR-199b-3p
- hsa-miR-200a-3p
- hsa-miR-203a-3p
- hsa-miR-20a-3p
- hsa-miR-20b-3p
- hsa-miR-212-3p
- hsa-miR-217-5p
- hsa-miR-221-3p
- hsa-miR-222-3p
- hsa-miR-3074-3p
- hsa-miR-3129-5p
- hsa-miR-3152-3p
- hsa-miR-3155a
- hsa-miR-33a-3p
- hsa-miR-342-3p
- hsa-miR-369-3p
- hsa-miR-373-3p
- hsa-miR-377-3p
- hsa-miR-409-3p
- hsa-miR-4252
- hsa-miR-4255
- hsa-miR-4267
- hsa-miR-4301
- hsa-miR-4307
- hsa-miR-4318
- hsa-miR-484
- hsa-miR-488-3p
- hsa-miR-489-3p
- hsa-miR-498-5p
- hsa-miR-509-3-5p
- hsa-miR-509-3p
- hsa-miR-518a-3p
- hsa-miR-519d-3p
- hsa-miR-520g-3p
- hsa-miR-520h
- hsa-miR-526b-3p
- hsa-miR-527
- hsa-miR-542-3p
- hsa-miR-548k
- hsa-miR-548n
- hsa-miR-548t-5p
- hsa-miR-548u
- hsa-miR-5590-3p
- hsa-miR-588
- hsa-miR-595
- hsa-miR-616-3p
- hsa-miR-633
- hsa-miR-634
- hsa-miR-647
- hsa-miR-759
- hsa-miR-760
- hsa-miR-888-3p
- hsa-miR-889-3p
- hsa-miR-892a
- hsa-miR-9-3p
- hsa-miR-921
- hsa-miR-93-3p
- hsa-miR-99a-3p
- hsa-miR-99b-3p

microRNA set: HIAT1
